Organism: Homo sapiens
Source: miEAA, miRTarBase mature

microRNAs (5):
- hsa-miR-7-5p
- hsa-miR-1296-5p
- hsa-miR-92a-3p
- hsa-miR-885-3p
- hsa-miR-877-5p

microRNA set: SHISA5
